# clta

Organism: Homo sapiens
Source: Harmonizome dataset GeneRIF Biological Term Annotations
Set type: biological term
Association: gene-biological term associations from literature-supported statements describing functions of genes
Measurement: association by literature curation

clathrin, light chain A. Clathrin is a large, soluble protein composed of heavy and light chains. It functions as the main structural component of the lattice-type cytoplasmic face of coated pits and vesicles which entrap specific macromolecules during receptor-mediated endocytosis. This gene encodes one of two clathrin light chain proteins which are believed to function as regulatory elements. Alternative splicing results in multiple transcript variants. Related pseudogenes have been identified on chromosomes 8 and 12. [provided by RefSeq, May 2010] (NCBI Entrez Gene Database, 1211)

Genes (2):
MAD2L2, CLTA
